GO term: host-mediated perturbation of viral process
Species: Mus musculus
Database: Gene Ontology annotations
Description: A process in which a host organism alters or subverts a biological process being mediated by a virus with which it is infected.
Identifier: GO:0044788
Synonyms: modulation by host of viral process
Parent terms: is a host-mediated perturbation of symbiont process
Child terms with annotated genes: host-mediated perturbation of viral transcription (27); host-mediated suppression of viral proces (15); host-mediated activation of viral process (38); host-mediated perturbation of viral genome replication (11); host-mediated suppression of viral genome replication (12); host-mediated perturbation of viral RNA genome replication (6); modulation by host of viral glycoprotein metabolic process (2)
Aspect: biological process
Evidence codes: IEA electronic annotation; IMP mutant phenotype; ISO sequence orthology

Genes annotated directly (1):
- Hspa8 (heat shock protein family A (Hsp70) member 8): involved in, IMP (has input UniProtKB:O41974) PMID:26581985

Genes annotated directly: involved in, IEA; ISO (4):
Cdc42, Eea1, Pi4ka, Rab5a

Genes annotated directly: involved in, ISO (4):
Fasn, Pik3c2g, Rab29, Rock2

Further genes annotated to more specific terms (64):
Apcs, Apoe, Brd4, Cav2, Ccl3, Ccl5, Ccl8, Ccnk, Ccnt1, Cdk9, Cfl1, Chd1, Csf1r, Ctdp1, Ddx56, Eef1a1, Eif2ak4, Ep300, Fbxl2, Fmr1, Hdac1, Hmga2, Hpn, Ifng, Igf2r,
Inpp5k, Jun, Lef1, Ltf, Nucks1, Paip1, Pcx, Phb1, Pik3c3, Pou2f3, Ppib, Ppp1r15a, Prkn, Psmc3, Ptx3, Rest, Rrp1b, Smarca4, Smarcb1, Smc5, Smc6, Snw1, Sp1, Stom, Taf11,
Tardbp, Tbc1d20, Tfap4, Tmem41b, Vapa, Vapb, Ythdc2, Zc3h12a, Zdhhc20, Zdhhc8, Zdhhc9, Zfp639, Zfyve1, Znrd2
